GO term: negative regulation of secretion by cell
Species: Xenopus tropicalis
Database: Gene Ontology annotations
Description: Any process that stops, prevents or reduces the frequency, rate or extent of secretion by cell.
Identifier: GO:1903531
Synonyms: down regulation of cellular secretion; down regulation of secretion by cell; down-regulation of cellular secretion; down-regulation of secretion by cell; downregulation of cellular secretion; downregulation of secretion by cell
Parent terms: is a negative regulation of cellular process; is a negative regulation of secretion; is a regulation of secretion by cell
Regulates: negatively regulates secretion by cell
Child terms with annotated genes: negative regulation of catecholamine secretion (1); negative regulation of exocytosis (5); negative regulation of hormone secretion (4); negative regulation of protein secretion (5)
Aspect: biological process
Evidence codes: IEA electronic annotation

Genes annotated directly (2):
- syt4 (synaptotagmin 4): acts upstream of or within, IEA
- syt11 (synaptotagmin 11): acts upstream of or within, IEA

Further genes annotated to more specific terms (12):
- cbarp (CACN subunit beta associated regulatory protein)
- chga (chromogranin A)
- crhbp (corticotropin releasing hormone binding protein)
- fmr1 (fragile X messenger ribonucleoprotein 1)
- foxo1 (forkhead box O1)
- il1rapl1 (interleukin 1 receptor accessory protein like 1)
- npvf (neuropeptide VF precursor)
- rap1a (RAP1A, member of RAS oncogene family)
- rap1b (RAP1B, member of RAS oncogene family)
- rhbdf1 (rhomboid 5 homolog 1)
- rhbdf2 (rhomboid 5 homolog 2)
- sergef (secretion regulating guanine nucleotide exchange factor)
